microRNA set: GO0005815 microtubule organizing center
Species: Homo sapiens
Database: miEAA, miRWalk GO mature

microRNAs (112):
- hsa-miR-34a-5p
- hsa-miR-205-5p
- hsa-miR-615-3p
- hsa-miR-1-3p
- hsa-miR-130b-3p
- hsa-miR-192-5p
- hsa-miR-375-3p
- hsa-miR-142-3p
- hsa-let-7b-5p
- hsa-miR-23b-3p
- hsa-miR-20a-5p
- hsa-miR-18a-5p
- hsa-miR-125b-5p
- hsa-miR-877-3p
- hsa-miR-15b-5p
- hsa-miR-155-5p
- hsa-miR-182-5p
- hsa-miR-15a-5p
- hsa-let-7a-5p
- hsa-miR-760
- hsa-miR-221-3p
- hsa-miR-30c-5p
- hsa-miR-106b-5p
- hsa-miR-548b-3p
- hsa-miR-26b-5p
- hsa-miR-29c-3p
- hsa-miR-941
- hsa-miR-100-5p
- hsa-miR-1296-5p
- hsa-miR-216a-5p
- hsa-miR-215-5p
- hsa-miR-7-5p
- hsa-miR-92a-3p
- hsa-miR-374b-5p
- hsa-miR-199a-3p
- hsa-miR-224-5p
- hsa-miR-98-5p
- hsa-let-7c-5p
- hsa-miR-146a-5p
- hsa-miR-149-5p
- hsa-miR-28-5p
- hsa-let-7e-5p
- hsa-miR-101-3p
- hsa-miR-1260b
- hsa-miR-92b-3p
- hsa-miR-185-5p
- hsa-miR-663a
- hsa-miR-342-3p
- hsa-miR-330-3p
- hsa-miR-186-5p
- hsa-miR-17-5p
- hsa-miR-33a-5p
- hsa-miR-324-3p
- hsa-miR-30a-5p
- hsa-miR-608
- hsa-let-7g-5p
- hsa-miR-1307-3p
- hsa-miR-122-5p
- hsa-miR-373-3p
- hsa-miR-16-5p
- hsa-miR-31-5p
- hsa-miR-30e-5p
- hsa-miR-18a-3p
- hsa-miR-138-5p
- hsa-miR-10a-5p
- hsa-miR-29b-3p
- hsa-miR-22-3p
- hsa-miR-210-3p
- hsa-mir-31
- hsa-miR-29a-3p
- hsa-miR-193a-3p
- hsa-miR-519a-3p
- hsa-miR-196b-5p
- hsa-miR-769-5p
- hsa-miR-21-5p
- hsa-miR-222-3p
- hsa-miR-195-5p
- hsa-miR-218-5p
- hsa-miR-96-5p
- hsa-miR-30d-5p
- hsa-miR-766-3p
- hsa-miR-378c
- hsa-miR-128-3p
- hsa-miR-125a-5p
- hsa-miR-590-3p
- hsa-miR-378a-3p
- hsa-miR-423-5p
- hsa-miR-193b-3p
- hsa-miR-137-3p
- hsa-miR-145-5p
- hsa-miR-320a-3p
- hsa-miR-93-5p
- hsa-miR-422a
- hsa-miR-103a-3p
- hsa-miR-335-5p
- hsa-miR-744-5p
- hsa-miR-24-3p
- hsa-miR-10b-5p
- hsa-miR-148b-3p
- hsa-miR-124-3p
- hsa-miR-132-3p
- hsa-miR-331-3p
- hsa-miR-183-5p
- hsa-miR-197-3p
- hsa-miR-214-3p
- hsa-miR-340-5p
- hsa-miR-181b-5p
- hsa-miR-19b-3p
- hsa-miR-372-3p
- hsa-miR-23a-3p
- hsa-miR-93-3p
- hsa-miR-484
